# mucopolysaccharidosis type IVB

Organism: Homo sapiens
Source: Rat Genome Database disease ontology annotations
Evidence codes: IAGP association of genotype and phenotype

A mucopolysaccharidosis IV characterized by skeletal dysplasia, corneal clouding, and increased urinary keratan sulfate excretion that has material basis in homozygous or compound heterozygous mutation in the GLB1 gene on chromosome 3p22.3.

Genes annotated directly (1):
- GLB1 (galactosidase beta 1): IAGP from ClinVar; IAGP from OMIM; IAGP from ClinVar PMID:10338095; 42 more

Identifier: DOID:0111392
Synonyms: beta-D-galactosidase deficiency; Morquio's disease Type B; Morquio disease B; Morquio disease type B; Morquio syndrome B; Morquio Syndrome, Type B
Parent terms: is a autosomal recessive disease; is a mucopolysaccharidosis IV
